Nicotine
Homo sapiens, Enrichr library MAGMA Drugs and Diseases

Set type: genes mapped to variants associated with a trait
Resource: https://github.com/nybell/drugsets/tree/main/DATA/GENESETS

Genes (55):
AFP, DRD1, NRG1, E2F1, UGT1A7, CDKN1A, POR, CHRNB2, CHRNA6, NTF3, VHL, CREB1, CYP19A1, CHRNB3, CHRM2, SLC6A3, CYP3A4, CDK4, NR4A1, TGFB1, ABCB1, CHRNA3, CYP2B6, DDIT3, CHRNA4,
DDC, HINT1, UGT2B10, TRPA1, FMO1, CHRNA5, CYP2A13, ANKK1, CYP2D6, CHRNA7, CHRNB4, CP, CHRNA2, ELANE, EPB41, ADGRL3, CHRNA10, BDNF, TBXAS1, COMT, FMO3, CHRNA9, BAX, HTR3B, DRD2,
UGT1A4, OPRM1, CHAT, GALR1, GRIN3A
